# pseudopseudohypoparathyroidism

Organism: Mus musculus
Source: Rat Genome Database disease ontology annotations
Evidence codes: IAGP association of genotype and phenotype; ISO sequence orthology

A pseudohypoparathyroidism characterized by a lack of resistance to parathyroid hormone or other hormones along with the constellation of clinical features referred to as Albright hereditary osteodystrophy and that has material basis in a mutation resulting in loss of function of the Gs-alpha isoform of the GNAS gene on the paternal allele. This results in expression of the Gs-alpha protein only from the maternal allele.

Genes annotated directly (1):
- Gnas (GNAS complex locus): IAGP from MouseDO; ISO from OMIM; ISO from ClinVar PMID:10980525; 1 more

Identifier: DOID:4183
Synonyms: Albright Hereditary Osteodystrophy without Multiple Hormone Resistance; normocalcemic pseudohypoparathyroidism; PPHP; Pseudopseudo Hypoparathyroidism; pseudo pseudohypoparathyroidism
Parent terms: is a pseudohypoparathyroidism
